3-mercaptopyruvate sulfurtransferase activity
Canis lupus familiaris, Gene Ontology annotations

Catalysis of the reaction: 2-oxo-3-sulfanylpropanoate + [thioredoxin]-dithiol = [thioredoxin]-disulfide + hydrogen sulfide + pyruvate + H+. Note that 2-oxo-3-sulfanylpropanoate is also known as 3-mercaptopyruvate.

Identifier: GO:0016784
Synonyms: 3-mercaptopyruvate sulphurtransferase activity; mercaptopyruvate sulfurtransferase activity
Parent terms: is a sulfurtransferase activity
Aspect: molecular function
Evidence codes: IBA biological aspect of ancestor; IEA electronic annotation

Genes annotated directly (1):
- MPST (mercaptopyruvate sulfurtransferase): enables, IBA; IEA
